Compound: PD233650
Species: Homo sapiens
Database: Probes & Drugs

Targets (5):
- MAPT (microtubule associated protein tau): biochemical pActivity 5.65
- RXFP1 (relaxin family peptide receptor 1): biochemical pActivity 5.4
- SMN1 (survival of motor neuron 1, telomeric): biochemical pActivity 5.55
- THRB (thyroid hormone receptor beta): biochemical pActivity 6.5
- TP53 (tumor protein p53): biochemical pActivity 4.9
